# ginseng

Organism: Homo sapiens
Source: Harmonizome dataset GeneRIF Biological Term Annotations
Set type: biological term
Association: gene-biological term associations from literature-supported statements describing functions of genes
Measurement: association by literature curation

Genes (8):
- CCL17 (C-C motif chemokine ligand 17)
- DNMT1 (DNA methyltransferase 1)
- EGFR (epidermal growth factor receptor)
- JUN (Jun proto-oncogene, AP-1 transcription factor subunit)
- KDR (kinase insert domain receptor)
- NFKB1 (nuclear factor kappa B subunit 1)
- TP53 (tumor protein p53)
- VEGFA (vascular endothelial growth factor A)
